Organism: Homo sapiens
Source: ScType database
Tissue: Brain

Expressed markers (9):
- DLG4 (discs large MAGUK scaffold protein 4)
- GAP43 (growth associated protein 43)
- INA (internexin neuronal intermediate filament protein alpha)
- MAP2 (microtubule associated protein 2)
- MAPT (microtubule associated protein tau)
- NRP1 (neuropilin 1)
- RBFOX3 (RNA binding fox-1 homolog 3)
- SYP (synaptophysin)
- TUBB3 (tubulin beta 3 class III)

Cell type: Mature neurons, Brain
